Organism: Homo sapiens
Source: DisGeNET, all sources
Class: Disease or Syndrome

Score below 0.1, mostly text-mined (15):
ACTN4, CASP3, SERPINH1, CDKN2A, PRMT1, IGF1, SMAD7, MLH1, MME, MUC2, SERPINE1, REN, TP53, RIPK3, APOM

Disease: Liver Dysplastic Nodule
UMLS: C1333964
